Organism: Caenorhabditis elegans
Source: WormEnrichr library GO Biological Process 2018
Set type: genes annotated to a Gene Ontology biological process

Genes (12):
- art-1 (putative very-long-chain enoyl-CoA reductase art-1)
- elo-1 (Long chain fatty acid elongase 1)
- elo-2 (Long chain fatty acid elongase 2)
- elo-3 (Putative fatty acid elongase 3)
- elo-4 (Putative fatty acid elongase 4)
- elo-5 (Long chain fatty acid elongase 5)
- elo-6 (Long chain fatty acid elongase 6)
- elo-7 (Elongation of very long chain fatty acids protein)
- elo-8 (Elongation of very long chain fatty acids protein;Very-long-chain 3-oxoacyl-CoA synthase)
- elo-9 (Elongation of very long chain fatty acids protein)
- hpo-8 (Very-long-chain (3R)-3-hydroxyacyl-CoA dehydratase hpo-8)
- R10E4.9 (Very-long-chain (3R)-3-hydroxyacyl-CoA dehydratase)

Set: very long-chain fatty acid biosynthetic process (GO:0042761)
